Organism: Homo sapiens
Source: Enrichr library DSigDB
Set type: genes related to a drug: targets, kinase assay hits, perturbation signatures and literature links
Resource: http://tanlab.ucdenver.edu/DSigDB/DSigDBv1.0/

Genes (59):
ACHE, ALB, ALOX5, AR, ARSA, ATP4A, ATP8A2, BBS9, BCL2, CASP3, CASP9, CDT1, COX8C, CYCS, CYGB, CYP1A2, CYP2B6, CYP2C19, CYP2C8, CYP2C9, CYP2D6, CYP3A4, DDR2, DECR1, DLD,
DSC2, ESR1, F9, GPX1, GYPE, HBB, HIF1A, HK1, HLP, IL10, IL4, IL6, IRF6, KCNJ3, KSR1, LDHA, MMP3, MPO, NR4A3, OPTN, PPARG, PPIG, PTGS1, REXO1L1P, RHO,
SLC25A20, SLC5A7, SLC7A1, SPRR2A, TNF, TRAPPC9, TYRP1, UGT2B7, VTRNA1-1

Gene list: diclofenac BOSS
